Organism: Rattus norvegicus
Source: Rat Genome Database disease ontology annotations
Evidence codes: ISO sequence orthology; ISS sequence or structural similarity

Genes annotated directly (1):
- Slc35c1 (solute carrier family 35 member C1): ISO from CTD; ISO from OMIM; ISO from ClinVar PMID:11326279; 2 more

Disease: congenital disorder of glycosylation type IIc
A congenital disorder of glycosylation type II that has material basis in an autosomal recessive mutation of the SLC35C1 gene on chromosome 11p11.2.
Identifier: DOID:0070255
Synonyms: CDG2C; CDG IIc; CDGIIc; congenital disorder of glycosylation type 2C; Rambam Hasharon syndrome; RHS
Parent terms: is a congenital disorder of glycosylation type II; is a autosomal recessive disease
